Transcription factor: ZNF662 (zinc finger protein 662)
Species: Homo sapiens
Database: ChEA3 tissue library, fibroblast
Content: genes co-expressed with the factor in samples of this tissue

Co-expressed genes (300):
PTPN7, RSPH10B2, CFAP97D1, RSPH10B, BICC1, ZDHHC8BP, TRA2A, CSNK1A1, IYD, TMEM105, APOC1P1, SEC14L4, PAEP, DMBT1L1, GGT6, RP11-307A17.2, CHP1, SRSF6, PDE6A, MDS2, LYL1, NOS2P3, CEACAM22P, CAPZA1, IL23R,
SFTPB, SDR42E1, PRSS40A, CFAP107, VWA5B1, NLRP12, RP11-74M13.4, TRPV3, PPP1CB, C2orf81, DPYSL2, TLK1, WBP2NL, CLEC7A, DGKB, RP11-466F5.6, ANKRD45, GP2, CIROZ, C6orf62, AC156455.2, LILRB1, PRXL2C, CCL22, CTTN,
TCF23, PAN3, PINLYP, CYP2B7P, RAP2B, FNIP1, FUT6, YWHAQP5, WNT9B, NR1I3, OTUD6A, ARID5B, TRPM6, CR1, RP5-1000K24.2, TASL, PLA2G2D, CD300LG, NYAP2, PBOV1, AGXT, IKZF3, RP11-288E14.2, CAGE1, MZB1,
FAM9B, TAS2R4, SLC13A5, SAR1A, RP11-9D8.1, TBL1XR1, TBC1D27P, TOR1AIP2, EIF2S3, VAV1, ATP1B4, SLC30A2, ATP1A4, MEFV, MKRN9P, LSM12, RP11-111F16.2, ACSM2A, DNAAF1, OR4A14P, EEF1A1P25, TRIM58, PRRG4, GLTP, NUDT19,
CTB-134H23.3, SERPINA10, MYCBPAP, CTCFL, ARL11, CRIPTO3, TMEM239, RP11-809N15.3, FTLP5, RASSF6, ERO1A, MYO1F, HAMP, EIF3EP2, ESR2, EEF1GP1, SPCS2P4, RP11-362F19.2, PLEKHD1, GRM7, RP11-484L7.2, ANKLE1, SLC47A2, STRC, SLC36A2,
SIDT1, EEF1A1P2, CTD-2547L16.3, HYAL4, TNFRSF9, RP1L1, CLEC4C, PRR19, PCDHB11, RP11-231P20.2, FAM153B, EEF1A1P8, NBPF17P, PTEN, FMO5, ZNF169, CDC20B, SLC14A2, RPL36AP15, SLFN12L, FCRL2, ACER1, DOCK5, KCNC2, TMIGD2,
TCERG1L, TAPBP, NPFFR2, AL365202.1, CFAP221, CRTAM, ADGRG2, CACUL1, RP11-234B24.6, AP002962.1, PIP4K2A, SPATA6L, ANKRD30BP2, EEF1A1P36, IARS2P1, EYS, TNFSF14, CYP1A2, CHST6, ATP6V0D2, GYG2P1, FRMPD3, RPS16P9, PSME2P2, VSIG1,
AC006386.1, AC012005.1, SACK1F, CLEC4M, C4BPB, CTC-281F24.3, MIER1, LILRA6, AC004076.7, FTLP2, KIR3DX1, MYO15A, RPL5P8, RUNX1T1, RP11-339B9.1, SPN, GNG7, AC110926.4, DCUN1D1, AC016712.1, CDH17, RP11-583F2.1, AL353898.1, FAM47E, NOS1,
SLC47A1, BNIP3P37, CYP4F8, CHRM5, AC007325.1, FGF22, RP11-85G20.2, FCAR, GPR82, SLC22A11, TTYH1, GTF2IP7, DMC1, ARHGAP15, CLEC3A, SEC14L6, Z97634.3, TCAM1P, CYP20A1, RP11-64K7.1, CCDC198, PCDHA9, KLK10, PTCHD1, SGSM1,
LILRB5, RBMS3, NCMAP, SEC22B, PIGR, TMEM191C, ZIM3, INGX, RP11-229M1.2, SIGLEC10, DIRAS2, ELMO1, PSPN, LRMDA, COL28A1, AEBP2, FER1L5, AARD, RPL3P12, ZNF345, ARHGDIG, LINC02898, GABRG3, STMND1, DNAJC16,
CD84, ABHD1, MDM4, AC079834.1, GTSF1, ZNF620, ZNF665, PCDHGA8, SLC15A2, PDXDC2P, SOX7, KLC3, ALOX12P2, CTD-2158P22.1, MIOX, RP11-536C10.3, LINC03042, FKBP1C, TLCD3B, WDR93, TSPYL1, TMPRSS11BNL, ZNF674, CCDC88B, LY9,
MRLN, UBE4A, MTPAP, MIDEAS, TERB1, GRK7, CLLU1, FBXW10, LDHAL6CP, FAM227A, PYHIN1, CASP2, CREG2, SMPD4P1, RAB33B, LILRA2, RP11-515E23.1, CYP17A1, SH2D6, SLIRP-OT1, SLC26A8, TTC39C, SH2D3A, METTL21EP, AC005281.1
